Organism: Mus musculus (genes given as human orthologs)
Source: Harmonizome dataset MPO Gene-Phenotype Associations
Set type: phenotype
Association: gene-phenotype associations from phenotyping studies of knockout mice
Measurement: association by various assays depending on phenotype

Genes (20):
- CD247 (CD247 molecule)
- CDK6 (cyclin dependent kinase 6)
- CORO1A (coronin 1A)
- DTX1 (deltex E3 ubiquitin ligase 1)
- FYN (FYN proto-oncogene, Src family tyrosine kinase)
- IKZF1 (IKAROS family zinc finger 1)
- IL2 (interleukin 2)
- IL21R (interleukin 21 receptor)
- IL2RG (interleukin 2 receptor subunit gamma)
- IL6ST (interleukin 6 cytokine family signal transducer)
- ITPKB (inositol-trisphosphate 3-kinase B)
- LAT (linker for activation of T cells)
- LCK (LCK proto-oncogene, Src family tyrosine kinase)
- LCP2 (lymphocyte cytosolic protein 2)
- NFKBID (NFKB inhibitor delta)
- ORAI1 (ORAI calcium release-activated calcium modulator 1)
- PTPN22 (protein tyrosine phosphatase non-receptor type 22)
- PTPRC (protein tyrosine phosphatase receptor type C)
- WAS (WASP actin nucleation promoting factor)
- ZAP70 (zeta chain of T cell receptor associated protein kinase 70)

Set: abnormal thymocyte activation
anomaly in the process of producing activated thymocytes from naive thymocytes (Mammalian Phenotype Ontology, MP_0003850)
Link: http://www.informatics.jax.org/searches/Phat.cgi?id=MP:0003850
